Fibroblast, Lymph node, Undefined
Mus musculus, CellMarker 2.0

Cell Ontology: CL:0000057
Papers: Cross-tissue organization of the fibroblast lineage. Nature 2021 (PMID 33981032)
Tissue: Lymph node
Condition: Undefined

Marker genes (1):
- Ccl19 (C-C motif chemokine ligand 19): experiment (PMID 33981032)
